Organism: Homo sapiens
Source: Harmonizome dataset MotifMap Predicted Transcription Factor Targets
Set type: transcription factor
Association: target gene-transcription factor associations predicted using known transcription factor binding site motifs
Measurement: association by computational motif search

Genes (207):
AAAS, AAMDC, ADAMTS14, ADAMTS6, ADAR, ADGRG6, ADGRL3, ADK, ADORA1, AGAP3, APLN, ARHGAP33, ARHGEF39, ASIC4, ATXN7L2, BAHD1, BCL2L1, CA14, CACNB3, CCDC34, CERCAM, CFC1B, CLIC1, CLN6, CNTNAP1,
COG4, CRB2, CRYBA2, CRYBG2, CXXC5, CYB561D1, DCTN2, DGKD, DIS3L2, DLG4, DLGAP1-AS1, DNER, DUSP1, DUSP2, DUSP7, DYNLL1, ELOB, EPS8L3, ERBB2, ERF, ESRRA, ETS1, EXTL3, FAM110D, FAM170B-AS1,
FANCD2, FBXL8, FILIP1L, FMNL2, FNDC1, FOXL1, FSTL3, FUBP3, GABRG2, GDNF-AS1, GGT7, GHR, GLI1, GRIK1, GRIPAP1, GSK3B, GTF2IRD1, H4C13, HDAC9, HECTD3, HES1, HGF, HLX, HMCN1, HNF4A,
HOXA1, HOXD12, HSD11B2, IER5L, IFT172, IGF2BP1, ILF3, ISOC1, JAKMIP2-AS1, JARID2, JCAD, KCND2, KIRREL2, LARP1, LINC02898, LNX1, LOC100128176, LOC151484, LPCAT3, LYPD6, MAP7D1, MAPRE3, MAT2A, MIF4GD, MIG7,
MINK1, MIR2052, MIR3193, MIR487B, MIR921, MIR96, MMP28, MORC1, MRPL2, MRPS18A, MSL1, MUSK, NAV2-AS5, NAV3, NCAM1, NCLN, NDST1, NFRKB, NRP1, NTM, NTN1, NTN3, NUP35, NUP37, ODF2,
PACRG, PALLD, PCDHGA2, PDE4A, PDLIM7, PDPN, PEBP1, PHACTR2, PI15, PIM1, PPP5D1P, PRDM10-DT, PRDM8, PRMT7, PROX1, PRR3, PRUNE2, PRXL2A, PTCH1, QTRT1, RAB34, RAB37, RAI1, RAI14, RAP1GAP,
RARG, RBBP6, RCCD1, RDH10, RGS22, RGS6, RNF220, SAMD1, SAMD12-AS1, SCMH1, SEMA3B, SERGEF, SH3BP1, SLC26A10P, SLC35F6, SLC39A5, SLC4A4, SLC5A2, SMARCAD1, SNCB, SNRPB, SOX8, SPSB4, SPTBN4, SRGAP2B,
ST3GAL4, SUFU, SYNPO2, TAF1B, TASP1, TBC1D1, TCF4, TENM3, TESK1, TGIF2, TGIF2-RAB5IF, THADA, THRAP3, THSD7B, TMEM184B, TMEM231, TMEM256, TMEM8B, TMEM94, TNNC1, TRAF3IP2, TSKU, TSPO2, TULP3, TYROBP,
UNC80, UPF1, WDR38, WDR97, ZFP90, ZNF362, ZNRF3

Gene set: GLI3
GLI family zinc finger 3. This gene encodes a protein which belongs to the C2H2-type zinc finger proteins subclass of the Gli family. They are characterized as DNA-binding transcription factors and are mediators of Sonic hedgehog (Shh) signaling. The protein encoded by this gene localizes in the cytoplasm and activates patched Drosophila homolog (PTCH) gene expression. It is also thought to play a role during embryogenesis. Mutations in this gene have been associated with several diseases, including Greig cephalopolysyndactyly syndrome, Pallister-Hall syndrome, preaxial polydactyly type IV, and postaxial polydactyly types A1 and B. [provided by RefSeq, Jul 2008] (NCBI Entrez Gene Database, 2737)
